decreased fetal cardiomyocyte proliferation
Mus musculus, Mouse Genome Informatics, Mammalian Phenotype annotations of single-gene genotypes

reduced ability of the differentiating cardiac muscle cell population to undergo expansion by cell division

Identifier: MP:0011395
Synonyms: decreased cardiomyoblast proliferation; decreased foetal cardiomyocyte proliferation; reduced fetal cardiomyocyte proliferation; reduced foetal cardiomyoblast proliferation; reduced foetal cardiomyocyte proliferation
Parent terms: is a decreased cell proliferation; is a abnormal fetal cardiomyocyte proliferation

Genes whose perturbation gives this phenotype (18):
- Ywhae (tyrosine 3-monooxygenase/tryptophan 5-monooxygenase activation protein, epsilon polypeptide): Ywhae<tm1Awb>/Ywhae<tm1Awb> PMID:23071090
- Hspb7 (heat shock protein family B (small) member 7): Hspb7<tm1.2Chen>/Hspb7<tm1.2Chen> PMID:29078393
- Txnrd2 (thioredoxin reductase 2): Txnrd2<tm1.1Marc>/Txnrd2<tm1.1Marc> PMID:15485910
- Fam120b (family with sequence similarity 120, member B): Fam120b<em1Qqlg>/Fam120b<em1Qqlg> PMID:34339838
- Sptbn1 (spectrin beta, non-erythrocytic 1): Sptbn1<tm1a(EUCOMM)Wtsi>/Sptbn1<tm1a(EUCOMM)Wtsi> PMID:24064296
- Gng5 (G protein subunit gamma 5): Gng5<tm1.1Rbs>/Gng5<tm1.1Rbs> PMID:24599258
- Gata4 (GATA binding protein 4): Gata4<tm1Wtp>/Gata4<tm1Wtp> PMID:15464586; Gata4<tm1Grg>/Gata4<tm1Grg> PMID:22589735; Gata4<tm1Grg>/Gata4<+> PMID:22589735
- Casz1 (castor zinc finger 1): Casz1<Gt(CJ0565)Wtsi>/Casz1<Gt(CJ0565)Wtsi> PMID:25190801
- Smarcd3 (SWI/SNF related BAF chromatin remodeling complex subunit D3): Smarcd3<tm1.2Bbr>/Smarcd3<tm1.2Bbr> PMID:29183906
- Srsf5 (serine and arginine-rich splicing factor 5): Srsf5<em1Nju>/Srsf5<em1Nju> PMID:34622152
- Bmp10 (bone morphogenetic protein 10): Bmp10<tm1.1(Gdf2)Minh>/Bmp10<tm1.1(Gdf2)Minh> PMID:23812757
- Arid2 (AT-rich interaction domain 2): Arid2<tm1a(EUCOMM)Wtsi>/Arid2<tm1a(EUCOMM)Wtsi> PMID:25299188
- Foxm1 (forkhead box M1): Foxm1<tm1.1Rhc>/Foxm1<tm1.1Rhc> PMID:17366632
- Fendrr (Foxf1 adjacent non-coding developmental regulatory RNA): Fendrr<tm1Bgh>/Fendrr<tm2Bgh> PMID:23369715
- Ncoa6 (nuclear receptor coactivator 6): Ncoa6<tm1Jxu>/Ncoa6<tm1Jxu> PMID:12368298
- Myh10 (myosin, heavy polypeptide 10, non-muscle): Myh10<tm2Rsad>/Myh10<tm2Rsad> PMID:12893741
- Chd7 (chromodomain helicase DNA binding protein 7): Chd7<tm2a(EUCOMM)Wtsi>/Chd7<tm2a(EUCOMM)Wtsi> PMID:24293546
- Actn2 (actinin alpha 2): Actn2<em1Kage>/Actn2<em1Kage> PMID:36899856
